Phenotype: endomembrane system morphology: abnormal
Species: Saccharomyces cerevisiae S288C
Database: Saccharomyces Genome Database phenotype annotations
Description: The size, shape, or appearance of components of the endomembrane system, which includes the nuclear envelope, endoplasmic reticulum, Golgi apparatus, peroxisomes, vacuoles, and endocytic and exocytic vesicles.
Child terms with annotated genes: endomembrane system morphology: abnormal (sirolimus) (1)

Genes whose perturbation gives this phenotype (77):
- ANY1 (Any1p): null, classical genetics, decrease in the number of Ypt7p-positive late endosomes compared to wt cells PMID:40047640; null, classical genetics, decrease in the number of multivesicular bodies (MVBs) compared to wt cells PMID:40047640
- BET3 (TRAPP complex core subunit BET3): conditional, classical genetics, elevated temperature (37°C), accumulates small 60 nm secretory vesicles, as well as some large 110 nm vesicles PMID:8590804
- BET5 (TRAPP subunit BET5): conditional, classical genetics, elevated temperature (37°C), accumulates ~50 nm vesicles PMID:11239471
- BUD6 (formin-mediated actin nucleation enhancer): null, homozygous diploid, abundant vesicles, heterogenous in size and appearance; clumps of vesicles and abnormal looking memb PMID:9247651
- CDC42 (Rho family GTPase CDC42): conditional, classical genetics, elevated temperature (33°C), accumulation of 80-100 nm post-Golgi vesicles in small-budded cells at the minimal restrictive tempe PMID:11706050
- CDC50 (aminophospholipid translocase regulatory protein CDC50): null, classical genetics, large, aberrant membrane structures that are likely trans Golgi network or endosomal membranes PMID:16956384
- DNM1 (dynamin-related GTPase DNM1): null, classical genetics, increased number of ER-mitochondrion contacts PMID:25026036
- EXO70 (GTP-Rho binding exocyst subunit EXO70): conditional, classical genetics, elevated temperature (35°C), accumulates post-Golgi vesicles that are 80-100 nm in diameter, preferentially in the daughter cells PMID:17339375; reduction of function, classical genetics, reduced temperature (25°C), accumulates post-Golgi vesicles that are 80-100 nm in diameter, preferentially in the daughter cells PMID:17339375; conditional, classical genetics, elevated temperature (37°C), accumulates 80-100 nm secretory vesicles in greater than 80% of cells; >80 vesicles/cell on average PMID:19955214; 1 more
- EXO84 (exocyst subunit EXO84): repressible, classical genetics, accumulates post-Golgi secretory vesicles that are about 80 nm in diameter; some toroidal, membrane  PMID:10438536; conditional, classical genetics, elevated temperature (37°C), accumulation of 80-100 nm in the bud and at the mother-daughter junction PMID:15788396
- FIS1 (Fis1p): null, classical genetics, increased number of ER-mitochondrion contacts PMID:25026036
- GCR1 (transcription regulator GCR1): null, classical genetics, Clustered and perturbed membrane arrangement, indicating defective membrane proliferation in the int PMID:35416329
- GDI1 (Gdi1p): conditional, classical genetics, elevated temperature (37°C), accumulates Berkeley bodies PMID:7026045
- GPI2 (phosphatidylinositol N-acetylglucosaminyltransferase): conditional, classical genetics, elevated temperature (37°C), extensions of presumed ER membranes emanating from nuclear membrane PMID:15270698
- GUP1 (O-acyltransferase): overexpression, classical genetics, membrane aggregates containing ER and Golgi proteins accumulate PMID:21167129
- HSP82 (Hsp90 family chaperone HSP82): unspecified, classical genetics, quiescent, decrease in the quantity of vesicles in quiescent mutant cells compared to wt cells PMID:32920053
- LAM6 (Lam6p): overexpression, classical genetics, increased size of ER-mitochondrion and vacuole-mitochondrion contact sites and of nucleus vacuole ju PMID:26119743
- LAS17 (actin-binding protein LAS17): null, classical genetics, accumulate 80-100 nm post-golgi vesicles in the bud PMID:9024694
- LCB1 (serine C-palmitoyltransferase LCB1): conditional, classical genetics, elevated temperature (39°C), accumulation of small, 31-60 nm vesicles with average diameter of 40 nm compared to a much smaller n PMID:32257111
- MCD4 (mannose-ethanolamine phosphotransferase MCD4): conditional, classical genetics, elevated temperature (38°C) PMID:10069808
- MDM1 (Mdm1p): overexpression, classical genetics, ER-vacuole hypertethering: ER and vacuole are connected over a much greater area than normal PMID:26283797
- MDM10 (Mdm10p): null, classical genetics, increased size of vacuolar-mitochondrial contacts (vCLAMPs) PMID:25026036
- MDM12 (ERMES complex subunit MDM12): null, classical genetics, increased size of vacuolar-mitochondrial contacts (vCLAMPs) PMID:25026036
- MDM34 (ERMES complex subunit MDM34): null, classical genetics, increased size of vacuolar-mitochondrial contacts (vCLAMPs) PMID:25026036
- MMM1 (ERMES complex subunit MMM1): null, classical genetics, increased size of vacuolar-mitochondrial contacts (vCLAMPs) PMID:25026036
- MSO1 (Mso1p): null, classical genetics, 4-fold increased accumulation of secretory vesicles in the bud PMID:9207091
- NDC1 (Ndc1p): overexpression, classical genetics, accumulation of cytoplasmic membrane structures, such as clusters of small vesicles PMID:37154843
- PEP12 (SNAP receptor PEP12): null, classical genetics, accumulates cytoplasmic vesicles and stacked endosomal intermediate structures PMID:23264632
- PEP7 (phosphatidylinositol-3-phosphate binding protein): null, classical genetics, accumulates cytoplasmic vesicles and stacked endosomal intermediate structures PMID:23264632
- PIK1 (1-phosphatidylinositol 4-kinase): conditional, classical genetics, elevated temperature (37°C), accumulates Berkeley bodies PMID:10930462; conditional, classical genetics, nitrogen starvation | permissive temperature (26°C), large decrease in the quantity of PtdIns(4)P-positive microautophagic vesicles in the vacuoles of ni PMID:32726584; conditional, classical genetics, stationary | permissive temperature (26°C), large decrease in the number and size of PtdIns(4)P-positive microautophagic vesicles in stationary  PMID:32726584
- SCS2 (phosphatidylinositol-binding protein SCS2): null, classical genetics, major reduction in nucleus-vacuole junction (NVJ) integrity; decrease in the length of the NVJ in TO PMID:39232457
- SCS22 (phospholipid metabolism-regulating protein SCS22): null, classical genetics, marginal reduction in nucleus-vacuole junction (NVJ) integrity; decrease in length of the NVJ in TOR PMID:39232457
- SEC1 (Sec1p): conditional, classical genetics, elevated temperature (37°C), accumulates Berkeley bodies PMID:6996832
- SEC10 (exocyst subunit SEC10): conditional, classical genetics, elevated temperature (37°C), accumulates membrane-enclosed vesicles that are 80-100 nm in diameter PMID:6996832; conditional, classical genetics, elevated temperature (37°C), accumulates 80-100 nm secretory vesicles PMID:7026045
- SEC14 (phosphatidylinositol/phosphatidylcholine transfer protein SEC14): conditional, classical genetics, elevated temperature (37°C), accumulates Berkeley bodies PMID:6996832; conditional, classical genetics, elevated temperature (37°C), accumulates Berkeley bodies PMID:7026045
- SEC15 (Rab GTPase-binding exocyst subunit SEC15): conditional, classical genetics, elevated temperature (37°C), accumulates membrane-enclosed vesicles that are 80-100 nm in diameter PMID:6996832; conditional, classical genetics, elevated temperature (37°C), accumulates 80-100 nm secretory vesicles PMID:7026045
- SEC17 (alpha-soluble NSF attachment protein SEC17): conditional, classical genetics, elevated temperature (37°C), accumulates small vesicles in the cytoplasm PMID:6996832
- SEC18 (AAA family ATPase SEC18): conditional, classical genetics, elevated temperature (37°C), accumulates small vesicles in the cytoplasm PMID:6996832
- SEC2 (guanine nucleotide exchange factor SEC2): conditional, classical genetics, elevated temperature (37°C), accumulates membrane-enclosed vesicles that are 80-100 nm in diameter PMID:6996832; conditional, classical genetics, elevated temperature (37°C), accumulates Berkeley bodies PMID:7026045
- SEC22 (SNAP receptor SEC22): conditional, classical genetics, elevated temperature (37°C), accumulates small vesicles in the cytoplasm PMID:6996832
- SEC24 (COPII subunit SEC24): conditional, classical genetics, elevated temperature (37°C), accumulates 30-50 nm vesicles PMID:10753972
- SEC3 (GTP-Rho binding exocyst subunit SEC3): conditional, classical genetics, permissive temperature (25°C), accumulation of golgi structures, vesicles, and ER membranes PMID:9247645; conditional, classical genetics, elevated temperature (37°C), accumulates membrane-enclosed vesicles that are 80-100 nm in diameter PMID:6996832; conditional, classical genetics, elevated temperature (37°C), accumulates 80-100 nm secretory vesicles PMID:7026045; 2 more
- SEC31 (Sec31p): conditional, classical genetics, elevated temperature (38°C), membrane accumulation PMID:8852839
- SEC4 (Rab family GTPase SEC4): conditional, classical genetics, elevated temperature (37°C), accumulates membrane-enclosed vesicles that are 80-100 nm in diameter PMID:6996832; conditional, classical genetics, elevated temperature (37°C), accumulates 80-100 nm secretory vesicles PMID:7026045
- SEC5 (exocyst subunit SEC5): conditional, classical genetics, elevated temperature (37°C), accumulates membrane-enclosed vesicles that are 80-100 nm in diameter PMID:6996832; conditional, classical genetics, elevated temperature (37°C), accumulates 80-100 nm secretory vesicles PMID:7026045
- SEC6 (SNARE-binding exocyst subunit SEC6): conditional, classical genetics, elevated temperature (37°C), accumulates membrane-enclosed vesicles that are 80-100 nm in diameter PMID:6996832; conditional, classical genetics, elevated temperature (37°C), accumulates 80-100 nm secretory vesicles PMID:7026045
- SEC7 (Arf family guanine nucleotide exchange factor SEC7): conditional, classical genetics, elevated temperature (37°C), accumulates Berkeley bodies PMID:6996832; conditional, classical genetics, elevated temperature (37°C), accumulates Berkeley bodies PMID:7026045
- SEC8 (exocyst subunit SEC8): conditional, classical genetics, elevated temperature (37°C), accumulates membrane-enclosed vesicles that are 80-100 nm in diameter PMID:6996832; conditional, classical genetics, elevated temperature (37°C), accumulates 80-100 nm secretory vesicles PMID:7026045
- SEC9 (Sec9p): conditional, classical genetics, elevated temperature (37°C), accumulates membrane-enclosed vesicles that are 80-100 nm in diameter PMID:6996832; conditional, classical genetics, elevated temperature (37°C), accumulates Berkeley bodies PMID:7026045
- SET1 (histone methyltransferase SET1): null, classical genetics PMID:9398665
- SFB2 (COPII subunit SFB2): null, classical genetics, elevated temperature (37°C), increased accumulation of 30-50 nm vesicles PMID:10753972
- SFT1 (Sft1p): conditional, classical genetics, elevated temperature (37°C), accumulation of 120-180 nm diameter circular or horseshoe-shaped membrane structures, and smaller ve PMID:7596416
- SLA2 (Sla2p): conditional, classical genetics, elevated temperature (37°C), accumulation of golgi-derived secretory vesicles (40-60 nm) PMID:9285820
- SRO7 (Rab GTPase-binding protein SRO7): reduction of function, classical genetics, post-Golgi vesicles fail to cluster upon overexpression of mutant Sro7p PMID:25404740
- STT4 (1-phosphatidylinositol 4-kinase STT4): conditional, classical genetics, elevated temperature (37°C), accumulates 80-100 nm secretory vesicles PMID:10930462; conditional, classical genetics, nitrogen starvation | permissive temperature (26°C), large decrease in the quantity of PtdIns(4)P-positive microautophagic vesicles in the vacuoles of ni PMID:32726584; conditional, classical genetics, stationary | permissive temperature (26°C), large decrease in the number of PtdIns(4)P-positive microautophagic vesicles in stationary phase vac PMID:32726584
- TRS120 (TRAPPII-specific subunit TRS120): conditional, classical genetics, elevated temperature (37°C), accumulate aberrant membrane structures resembling Berkeley bodies, as well as <100 and >100 nm vesi PMID:16314430
- TRS130 (transport protein particle complex II subunit TRS130): conditional, classical genetics, elevated temperature (37°C), accumulates Berkeley bodies, as well as <100 and >100 nm vesicles PMID:16314430
- VAM6 (Vam6p): null, classical genetics, increased number of ER-mitochondrion contacts PMID:25026036
- VAM7 (Vam7p): null, classical genetics, increased number of ER-mitochondrion contacts PMID:25026036
- VPH1 (H(+)-transporting V0 sector ATPase subunit a): null, classical genetics, ~2-fold increase in the number of late endosomes or multivesicular bodies (MVBs); MVBs are also noti PMID:34342352
- VPS13 (membrane morphogenesis protein VPS13): null, classical genetics, increase in the number of multivesicular bodies (MVBs) compared to wt cells; MVBs are twice the size PMID:40047640
- VPS15 (ubiquitin-binding serine/threonine protein kinase VPS15): reduction of function, classical genetics, accumulates Berkeley bodies PMID:3049619
- VPS21 (Rab family GTPase VPS21): reduction of function, classical genetics, accumulates vesicles PMID:3049619; null, classical genetics, mutant accumulates cytoplasmic vesicles PMID:23264632
- VPS27 (ESCRT-0 subunit protein VPS27): null, classical genetics, nitrogen starvation, absence of PtdIns(4)P-positive microautophagic vesicles in the vacuoles of nitrogen-starved cells PMID:32726584; null, classical genetics, stationary, absence of PtdIns(4)P-positive microautophagic vesicles in stationary phase vacuoles and accumulatio PMID:32726584
- VPS28 (ESCRT-I subunit protein VPS28): reduction of function, classical genetics, accumulate stacks of lamellae and reticular membrane arrays, probably related to Golgi structures PMID:3049619
- VPS3 (CORVET complex subunit VPS3): null, classical genetics, mutant accumulates cytoplasmic vesicles PMID:23264632
- VPS34 (phosphatidylinositol 3-kinase VPS34): reduction of function, classical genetics, accumulates Berkeley bodies PMID:3049619
- VPS35 (retromer subunit VPS35): reduction of function, classical genetics, accumulate stacks of lamellae and reticular membrane arrays, probably related to Golgi structures PMID:3049619
- VPS41 (Vps41p): unspecified, classical genetics, accumulates tubular stacked membrane structures adjacent to the vacuole PMID:19193765
- VPS45 (Vps45p): null, classical genetics, mutant accumulates a large number of cytoplasmic vesicles PMID:23264632
- VPS8 (CORVET complex membrane-binding subunit VPS8): null, classical genetics, mutant accumulates cytoplasmic vesicles PMID:23264632
- VPS9 (guanine nucleotide exchange factor VPS9): null, classical genetics, accumulation of 40-50 nm vesicles; reticulated membrane networks or honeycomb lattice (10%), strings PMID:8628304; null, classical genetics, mutant accumulates cytoplasmic vesicles PMID:23264632
- VRG4 (GDP-mannose transporter): unspecified, classical genetics, internal membranes are fragmented and vesiculated PMID:8632002
- YCK3 (casein kinase YCK3): null, classical genetics, contain elongates structures proximal to the vacuole, possibly representing flat stacked endosomal c PMID:19193765
- YKT6 (palmitoyltransferase YKT6): repressible, classical genetics, accumulation of cytoplasmically-dispersed 50 nm diameter transport vesicles PMID:9211930
- YOP1 (Yop1p): overexpression, classical genetics, small, aberrantly-shaped compartments, discontinuous ring-shared structures, Berkeley body-like and  PMID:11278413
- YPT1 (Rab family GTPase YPT1): conditional, classical genetics, elevated temperature (37°C), accumulation of small vesicles PMID:3286011
- YPT7 (Rab family GTPase YPT7): null, classical genetics, increase in the number of late endosomes or multivesicular bodies PMID:34342352

Further genes annotated to more specific terms (1):
ATG39
